Testicular Neoplasms
Homo sapiens, Enrichr library GeDiPNet 2023

Set type: genes associated with a disease
Resource: http://gedipnet.bicnirrh.res.in/

Genes (28):
AKT1 GNAS ERCC4 CENPE RFWD3 BAK1 SEPTIN4-AS1 MAD1L1 KITLG PRDM14 SLC25A44 CDC73 KIT PITX1 CDKN1B ATF7IP STK11 WT1 BAP1 ERCC1 EWSR1 MCM3AP PTEN HPGDS GGNBP1
UCK2 MIR3659HG DMRT1
